T18D3.7
Caenorhabditis elegans, WormEnrichr library PPI Hubs BioGRID 2018

Set type: interaction partners of the named gene

Genes (9):
C01B10.3, dyla-1, gst-4, npr-12, prp-21, sptl-2, T07D4.2, ttm-5, vps-52
